Phenotype: competitive fitness: decreased (galactose)
Species: Saccharomyces cerevisiae S288C
Database: Saccharomyces Genome Database phenotype annotations
Parent terms: is a competitive fitness: decreased

Genes whose perturbation gives this phenotype (20):
- YML090W: null, systematic mutation set PMID:12140549
- AIM26 (Aim26p): null, systematic mutation set PMID:12140549
- YDR290W: null, systematic mutation set PMID:12140549
- GAL3 (transcriptional regulator GAL3): null, systematic mutation set PMID:12140549
- GEF1 (Gef1p): null, systematic mutation set PMID:12140549
- MSN2 (stress-responsive transcriptional activator MSN2): null, systematic mutation set PMID:12140549
- SNF4 (AMP-activated serine/threonine-protein kinase regulatory subunit SNF4): null, systematic mutation set PMID:12140549
- GAL4 (galactose-responsive transcription factor GAL4): null, systematic mutation set PMID:12140549
- ATX1 (copper metallochaperone ATX1): null, systematic mutation set PMID:12140549
- YDR269C: null, systematic mutation set PMID:12140549
- SMI1 (Smi1p): null, systematic mutation set PMID:12140549
- IRA2 (Ras GTPase activating protein IRA2): null, systematic mutation set PMID:12140549
- GAL7 (UDP-glucose:hexose-1-phosphate uridylyltransferase): null, systematic mutation set PMID:12140549
- GAL2 (galactose permease GAL2): null, systematic mutation set PMID:12140549
- GAL10 (bifunctional UDP-glucose 4-epimerase/aldose 1-epimerase): null, systematic mutation set PMID:12140549
- FTR1 (high-affinity iron permease FTR1): null, systematic mutation set PMID:12140549
- PGM2 (phosphoglucomutase PGM2): null, systematic mutation set PMID:12140549
- APJ1 (Apj1p): null, systematic mutation set PMID:12140549
- FET3 (ferroxidase FET3): null, systematic mutation set PMID:12140549
- GAL1 (galactokinase): null, systematic mutation set PMID:12140549
